microRNA set: CGUGCAU
Species: Homo sapiens
Database: miEAA, miRBase Seed family mature

microRNAs (1):
hsa-miR-4536-3p
